microRNA set: Muscular Dystrophies
Species: Homo sapiens
Database: miEAA, miRWalk Diseases mature

microRNAs (1):
hsa-miR-31-5p
